Transcription factor: ZMAT5 (zinc finger matrin-type 5)
Species: Homo sapiens
Database: TransmiR v3, ChIP-seq

Level 1: binding at a predicted promoter (4):
hsa-mir-7-3, hsa-mir-12136, hsa-mir-4485, hsa-mir-4793
